# USF1 (upstream transcription factor 1)

Organism: Homo sapiens
Source: ChEA3, ReMap ChIP-seq library
Content: genes near the strongest ChIP-seq peaks of the factor, merged over experiments

Putative targets (1454):
MALAT1, BORCS6, PER1, CIRBP, MIDN, VAMP2, TMEM107, SNORD118, CIRBP-AS1, IER2, STX10, MIR6883, ATP5F1D, AURKB, FAM174C, TBC1D17, PNKP, AKT1S1, ERF, NEAT1, PHF23, KDM6B, PTMA, DVL2, CBARP,
MIR1244-1, CD151, GABARAP, LINC00324, CIC, POLR2L, TSPAN4, CRACR2B, GSK3A, PNPLA2, NR1D1, JUNB, MIR4750, MIR5684, SNORA52, BBC3, MIR324, PIDD1, RPLP2, TMEM88, PTOV1-AS2, SCYL1, ELP5, GBA1, DLG4,
CTDNEP1, MIR612, TFAP4, CYB5D1, MNT, EEF2K, ANTKMT, MIR3190, METRN, IRF2BP2, ACADVL, WDR90, HES7, FBXL16, MIR4749, ATP6V0C, ID1, MIR3193, MRPL24, SPAG7, HAGHL, CCDC78, RHOT2, CLDN6, JMJD8,
PRCC, WDR24, THOC6, SERPINE1, HCFC1R1, TNFRSF12A, PAGR1, STUB1, LINC00963, AP1S1, BHLHE40-AS1, PFN1, MVP, CUEDC2, CCDC9, SLC16A3, MIR6864, BHLHE40, BAHCC1, MIR6787, RHBDL1, AMDHD2, CDK5, PRRT2, MIR4740,
PTOV1-AS1, MIR6865, BEST2, ENO3, SLC4A2, RN7SL636P, PSD, MIR4653, MIR146B, SLC25A22, PRR7-AS1, ALOXE3, PRDX2, ESYT1, ZC3H10, PTOV1, UBC, ZFTRAF1, LINC01971, KIFC2, HNRNPF, CLDN9, PRR7, PANO1, THBS3,
DDIT4-AS1, MIR5188, RPL41, MTX1, MAZ, MCRIP2, CLDN7, ENTREP3, EFNA2, FTL, METTL26, ARID3A, CCDC85B, LINC01730, ALDH3B1, FBXL15, FIBP, SNRPA, YBX2, DDIT4, CCND1, SNORD3J, SNORA70, PGAP6, ACTMAP,
HOXB5, SREBF1, DBP, NME4, VGF, ACTG1, GET3, UNC93B1, ZBTB7B, ATF4, SLC2A4, PIM3, KLF16, RPS11, EIF5A, KCTD2, TONSL, HOXB3, HOXB6, MIR6821, TRIR, SNORD35B, ASIC3, FOSL1, HOXA3,
HOXA6, LENEP, CTSW, ISG20L2, TENT5B, HOXA5, RNA5SP440, HOXC5, RNU6-362P, EIF4A1, PCGF2, ACTB, SNORA48, METTL25B, SNORD35A, NPW, UBE2V1, ZNF598, PEDS1-UBE2V1, SNORD34, PEDS1, SNORD33, CISD3, EFEMP2, SNORD32A,
MIR615, CALR, ANKMY1, RNASEH2A, CCDC106, HOXB4, MIR10A, RHBDF2, LINC01271, SNORD10, HOXA7, DECR2, PCYT2, MIR6515, PPP1R37, RPL13A, FSCN2, FLAD1, RNPEPL1, POLR2E, TAFAZZIN, COTL1, SNORA67, IL40, RPS19BP1,
DNASE1L1, MIR150, RN7SL219P, GEMIN7-AS1, CCDC57, PLEKHG2, IER5L, MIR4726, CD68, NPB, HEXIM1, C10orf95-AS1, RAD23A, MIR22HG, MIR4530, FOXH1, TNPO2, WDR81, SCAMP3, U2AF2, PSMB3, FASTK, GPX4, HOXD8, SYNGR2,
CEND1, KISS1R, HOXD9, NOL3, MAFG, MILIP, FASN, BAX, HOXA4, HSF4, TNFRSF14, TMUB1, MRPL28, SLC38A2, SIRT7, C10orf95, HOXC4, ALYREF, HOXA-AS3, RPL10, FARSA, PPP1R16A, DUSP28, ENO1-AS1, SLC25A11,
CFL1, AP4M1, LINC01970, ENO1, MCM7, ZFP36, ZNF581, SH2D3A, ANAPC11, ZNF580, CNPY4, PRCD, UFSP1, RNF167, TAF6, CCN5, HOXD3, HNRNPL, TNFRSF14-AS1, GPS2, ABHD17A, HOXD-AS2, RNU6-927P, MUS81, RN7SL573P,
MBLAC1, SRRT, AGAP3, TONSL-AS1, TBX6, TRIM7, WFIKKN1, S100A6, MIR4258, DHX34, PTCH1, TRIM47, PA2G4, FCGRT, MACROD1, MPDU1, ID2, CSNK1D, MIR22, COQ8B, TRADD, ABCB8, CA11, EEF2, HES1,
FBXL8, CKS1B, NACC1, RPL18, LZTS2, BICDL2, TBC1D24, SHC1, MSL1, SPHK2, FAM131A, ARHGAP45, MIR23A, CAPN10-DT, TOR4A, CAPN10, MIR27A, TIMP2, MATCAP1, RARA-AS1, VAV1, ID2-AS1, MIR24-2, FARSA-AS1, PLCD3,
MIR6875, ITPKC, CEMP1, SENP3-EIF4A1, TRMT1, RNU6-866P, LRRC23, RALGDS, TRIP6, RNU6-304P, CDC25B, ACBD4, CENPB, ARHGDIA, MIR6893, RTN2, LINC01270, TP53RK, TUBB, TPI1, SYNGR3, PRSS8, YPEL3, SNORD88C, C19orf48P,
SNORD37, PPM1N, FLT3LG, MIR3178, SNORD88A, SNORD88B, NAB2, KRT7, SENP3, AP5S1, TMEM250, MCOLN1, YTHDF1, LINC00184, NANOS3, NEMP1, DBN1, DUSP1, PRR15L, SLC22A31, KRT7-AS, NHERF2, HOXB8, ATG9B, NAGLU,
MDC1, MLLT6, LINC01962, HOXA10-AS, NTN3, LTBP4, BCAT2, USP5, GATAD2A, CDCA3, R3HDM4, MARK4, GEMIN7, GFER, NOXO1, ERCC1, S100A5, EPB41, ESRRA, MIR106B, HOXC8, MIR196B, RNU6-2, TMEM259, KRT86,
TUBB3, MIR93, TRMT112, PRDX5, RPS15, PNPLA6, TUBB4B, MIR25, DDA1, BABAM1, PTDSS2, MGAT4B, ASPSCR1, CIAO3, ACHE, MIR92B, TMC6, LIF, STIP1, ATP6V0B, NELFB, KANSL1-AS1, BIRC7, MIR636, ATP5PD,
MFSD11, SQSTM1, DPH2, PYCR1, APRT, APC2, FOSB, MIEF1, SRSF2, MRPL34, ABHD8, MIR10B, MIR661, DEF8, SPEF1, ZNF358, SLC68A1, NOTUM, LIF-AS1, STPG3-AS1, HEXIM2, PIH1D1, HOXD4, COMTD1, RITA1,
SLC13A3, DDX54, MINCR, CDK5RAP3, TLCD2, VASP, PTP4A3, C19orf73, MIR4734, ALDH16A1, TMC8, PPFIA3, FIS1, PKN1, MIR3652, CEP295NL, CIMIP2A, TMEM277P, MRPL58, ZNF784, EXOC3L1, METTL23, EMD, ACP4, CNN2,
JMJD6, MYADML2, STPG3, HSP90B1, KAT8, TMEM120B, SACK1E, SHKBP1, ZFP36L2, IMP4, VMA22, GASAL1, ZNF526, TRIM41, ICAM5, WBP2, HOXD10, MIR6737, UPK2, ZNF296, SSPN, MIR4638, DEDD2, BCL9L, MAFK,
LIN7B, LINC01126, P4HB, PPP4C, MAFF, BHLHE41, HSD17B14, TNFSF13, KLF11, RNASE4, ANG, TIGD5, SNHG7, PNPO, MIR3196, MUC1, SP2-AS1, SLC51B, NOXA1, TRIP10, EXD3, CDT1, HSD17B1, EEF1D, B4GALT2,
LTBP3, ICAM4, SAP25, ABCA7, SMAD7, B3GNT9, CRTC2, GPR108, MIR6088, REXO1, RNF223, DYRK1A, UCKL1, COPS6, SNORD66, NDST1, CATSPERZ, SNORA17A, E2F4, MIR6768, GADD45GIP1, NDST1-AS1, HSP90AB1, GATD1, CREB3L4,
BCL6B, BCL3, LINC01569, USHBP1, SLC34A3, RNU6-384P, MIR6791, NR2F6, TERF2, CORO1C, PPRC1, ANKLE1, C11orf68, LINC02288, TMEM184A, TRIB1, SNORD22, DRAP1, SNORD30, VSIG10L, SNORD28, SNORD27, SNORD25, SNORD26, SNHG1,
OVCA2, SNORA80C, TMEM132B, SIAH2, SLC3A2, ANO9, ISOC2, TEDC2, MIR497HG, SLC16A13, SLC39A1, UQCC6, ATP6AP1, BCKDK, ORAI3, HDGF, TDG, SEPTIN9, MAP2K3, RNU6-236P, MIR497, MIR5695, LINC01273, LAMTOR4, SIAH2-AS1,
HOXC-AS1, DCTPP1, MIR195, ZNF775, PPP1R13L, ZNF628, POLR1G, MIR6728, ZNF771, HOXA9, FTH1, RPS16, UCKL1-AS1, ALDOA, TULP4, SUPT5H, RNF224, INAFM1, DAZAP1, FAAP100, SOX12, C5AR2, REPIN1, CD37, MIR4647,
VPS28, WDR74, RNU2-2, CYSRT1, SYCE2, PLK5, NUAK2, SOX15, BACC1, RN7SL391P, PSAP, FBXL19-AS1, FBXL19, RINL, CLDN15, RN7SL838P, H2AX, MIR132, FLNA, LINC01754, RN7SL215P, STC2, AGFG2, C2CD2L, ENTPD8,
DPH1, NRL, ZCCHC3, MIR212, HES5, ARRB2, ADAMTSL5, SPSB2, DKKL1, DCAF11, SOCS3, TNFRSF1A, C1QTNF6, SWSAP1, PFAS, RPL19, PPP1R9B, GRIN3B, ZNF837, RN7SL688P, SBNO2, RNF208, TRIM65, OCEL1, ZNF789,
CTC1, TRNP1, PYCR3, MIR4492, KANK2, H3C4, NAA40, HOXD11, LCN15, RPS5, LTO1, GLI4, TBL3, TEAD2, MIR4754, KLF10, PRPF19, HMBS, RGL2, DDX39A, SLC35B2, CDH15, RNASEK-C17orf49, MIR657, NATD1,
CACNB1, ZNF696, TK1, SGCA, LINC01775, CSKMT, C11orf98, AFMID, SNORA57, MIR4505, MRPL40, RNASEK, RARA, LTBR, ALOX12-AS1, SACK1C, RHOBTB2, ZNF512B, H2AC7, MAP1LC3B, SCARB1, LDB1, VMA12, POLDIP2, PYGO2,
HLA-DMA, TSKU, KIAA2013, IRF2BPL, MIR33B, H2BC7, BRD2, GP1BA, MIR3065, MIA, MIA-RAB4B, PLEC, RNU5A-1, PLOD1, CHMP4A, WDR18, DAPK3, MRPL43, MIR4472-2, S100A3, STK11, GLIS2, TLCD1, TWNK, GADD45B,
MIR6777, CKM, HOXA-AS2, NEK8, HOXC-AS2, INTS5, LCN10, TLE5, PARP16, ANKRD40, KCNK15, GALE, TAPBP, LCN8, SLC25A39, RN7SL693P, IFT81, RNU6-317P, PLA2G6, MIR4658, PDE4A, SEPTIN1, UQCC3, MDP1, PANK4,
FBXO31, IPO4, KCNK15-AS1, RNU6-195P, TRIO, GAPDH, TNFAIP1, TSSK4, ZNF865, FEM1A, LASP1, SET, IFT20, MIR6722, LCN6, S100A4, HMGN4, ATP5MF, MC1R, PCGF1, TM9SF1, CCDC88B, CDC37, MIR4723, ATP5MF-PTCD1,
H4C4, PTCD1, ZNF3, HIC1, ZMYND8, SCNN1A, RNU7-1, TAGLN2, MIR1229, SNORD41, FBXW8, MIR8085, LINC01431, PDPK1, SLC17A7, CUTA, GPT, LBHD1, GAMT, ZNF778, GREP1, IRF3, TRAPPC14, CYGB, KIF22,
ING5, HOXA10, MIR7114, PTPN6, TMA7, C12orf57, ZNF487, SLC27A5, SNORA80B, SETD1A, DPAGT1, MMP25, DTYMK, ODC1, BCL2L12, CCDC51, MARCHF9, RPS21, GDI1, PSMG3-AS1, RNU5B-1, SNORD4B, LMNB2, RPS7, MAF1,
PIEZO1, DIPK1B, SYNGAP1, GANAB, FKBP5, MIR181C, H4C5, SHISA7, SNORD42A, CLCN2, LBX2, ODAD1, EIF4G1, POLR2H, RNU6-1337P, MIR181D, TMEM109, FOXO3, RNH1, BCOR, PLTP, MISP, NAPRT, SACK1C-AS1, C20orf96,
SLC16A11, CDK4, AGTRAP, ADISSP, MIR3186, EIF6, FLOT1, SLC2A10, NDOR1, TMEM203, GNB3, TLX2, MIR365B, PROC, IGF2R, MIR4725, MIR1292, LBX2-AS1, MAT2A, ELFN2, IER3-AS1, EMP3, BMI1, CDC42EP4, COASY,
NOP56, ATP5ME, SNHG16, CHMP2A, LINC02139, IER5, TPRN, CIAO2A, PCK2, EPOR, SNX1, SNORD4A, HOXC9, MYL5, OSM, MIR7155, PEBP4, ZNF48, LINC00592, FITM1, KCNB1, EPHA2, KLC3, SLC25A38, NAT14,
LINC02874, TMEM105, ABHD2, PRMT1, SNORD1C, CAMTA2, NRARP, RNU6ATAC18P, NDUFS8, PSMG3, HCN3, TLE3, SNORD110, SPATA2L, GRN, DENND4B, DLGAP1-AS2, CARD19, UBE2M, SLC12A9-AS1, SPATA20, SARM1, PELP1, MZF1-AS1, GZF1,
SLC35C1, SAE1, PSME1, C12orf76, SCAMP4, SLC1A5, C3, ZC3H4, ETFB, PLEKHB2, DNAJB12, FIZ1, CBX8, GBGT1, SNORA51, SYNCRIP, HNRNPH3, MIR3619, CYC1, CLK2, SLC33A2, ADAT3, TRIM28, C19orf25, RNF151,
SEBOX, SPRED3, PIAS4, NXT1, RN7SL525P, NAT16, LAMA5, CABLES1, PRSS36, GGN, SNORD1B, MYL11, REC8, IER3, LITAF, MIR6807, COMMD3-BMI1, SLC35F6, CENPA, F12, PTPN18, RAB4B, H1-0, STK40, RAB4B-EGLN2,
WDR97, PBLD, ZNRD2-DT, ZNRD2, USP39, HOXD12, KLHL24, SNORD42B, SERPINF2, SNORD1A, TBC1D10B, EMC9, SNORD86, SNHG4, RTN4RL1, RNU7-38P, ZGLP1, GCAT, PSMD8, SHARPIN, MED11, RNU6ATAC7P, FLYWCH1, TMEM150A, COMMD3,
ZBTB22, HOXA2, SNORD56, EFNA3, CATSPERH, VPS51, KCNK4, SPACA4, UBXN1, MIR193A, ASB2, SNORD57, CACNA1G, RNU5E-4P, RN7SL303P, XPO1, PPP1R27, ZBTB45, TLE2, ZNF524, FAM50A, QTGAL, MDC1-AS1, MIR152, CDCA5,
ZFPL1, RNA5SP473, PHF1, RNU6-1018P, ELMO3, SNORA74D, GDPD3, LINC01977, CD7, FBXO24, FOXK2, GPR32, SLC25A25, NAIF1, LINC01836, HOXA11-AS, COPZ2, ZNF497, GIGYF1, SNORA78, LRRC45, LMTK3, SSC5D, IRF9, MCRIP1,
NEURL4, GDF15, DAND5, RPL23A, SNHG9, VKORC1, MIR6834, RNA5SP383, MIR7703, RPS2, PUSL1, TRIB3, CACNA1G-AS1, MKLN1, LRFN4, PEX11G, CTDSP1, NACC2, ACAP3, CENPX, LINC-PINT, CHD3, BOD1, PBXIP1, NARF-IT1,
TMEM134, STX5, MRPL38, DCAKD, ZBTB5, B3GAT3, MIR3189, CHKA, SLC34A1, WDR46, MAN1B1-DT, SAMD14, ZNF446, MAN1B1, RNU5E-1, SLC43A1, SCAF1, C11orf86, PSME2, DOT1L, ZFP36L1, NAA38, CCDC24, HOXA11, MYL6B,
PINK1, SHFL, LINC01503, RNF31, KCNQ2, RHOF, PFDN6, TACC3, MAPK12, DUS3L, TMEM129, DQX1, H3C2, ITPRIPL2, MIR6084, FAM168B, RN7SL619P, PLXNB1, AP3D1, FAM89B, BEST1, TICAM1, FKBP2, EMILIN1, CEBPB,
VPS9D1-AS1, NMT1, FSCN1, SPRYD3, LRRC25, LINC01816, MLPH, MIR196A2, EPOP, RN7SL416P, RAB34, TRAF4, ATRIP, EHD1, MXRA7, HTRA2, H2AC4, PDLIM2, ENO2, H4C2, CRB2, LINC01089, LRCH4, MIR6727, GPR137,
OPA3, GPR4, RNF181, SERTAD1, MIR1181, EHMT2, C2, RPL23, AUP1, RNASEH1, CDKN2D, SAMD10, CLDND2, MROH6, PPP1R14B, MMP24OS, VPS11, IGF2BP3, RAC3, GPAA1, NSMF, RNASEH1-DT, MIR4316, SETD1B, RRAS,
RPSA, ICAM1, DTX3, MGAT2, GRK6, MAP3K12, RPL36AL, LCN12, GFUS, MIR7113, IZUMO1, LUC7L3, MIR192, SNX30, SNORA24B, SNORA74A, HMGA1, MIR194-2, CEBPB-AS1, MIR26B, MTFP1, ARF6, UNC13D, RCN3, PRR19,
MGAT1, NFE2L1, PFN3, CIART, COLEC11, WDR6, SNORA64, KHK, SSBP4, MEF2D, TMEM141, RASIP1, DNAJC2, OLMALINC, MIR6847, PCID2, ARMC12, HM13-AS1, USP3, NAGPA-AS1, PPP1R26-AS1, TECR, NDUFS7, MIR21, FDX2,
CNPPD1, LINC02138, MIR328, ID3, MIR194-2HG, EXOSC4, LINC00482, MIR4783, CUL4A, LINC00677, HOXC6, MIR200CHG, TPCN1, ANO8, DRC10, SNORA21, MRPS2, NRSN2, PPP1R26, DNASE1L3, PSMC2, FRMD8, GTPBP3, MIRLET7A3, YIF1B,
BAD, PCIF1, NFKBIE, LINC01385, SRSF3, FUT1, TNFAIP2, OST4, MLX, YBX1, SNAI1, FGF21, PDK2, TARBP2, KRI1, MIR200C, PPP1R35, DUS1L, SLC48A1, MIR6873, ATN1, MED29, SMAD2, ZNF213-AS1, PLA2G4C,
SNORA10, ECH1, MIR6835, C8G, LYPLA2, APH1A, VDAC2, CHRNB1, ARHGEF25, SUGP2, RNF213, CD2BP2, UAP1L1, CHCHD1, DLL3, TSC2, PAF1, NRSN2-AS1, RNF225, TTYH3, MIR141, MIR425, MIR4761, MAP7D1, EML3,
ARMC6, C1orf54, TNRC18, FBXW5, RNF215, AGAP2, PRPF6, MIR4763, RNU6-147P, C9orf50, RN7SKP150, VTN, NDUFAF3, TRAPPC3, IL2RB, JTB, CSTB, TNS4, MIRLET7B, MIR6813, HOXB-AS2, CTSB, STAT3, RPS9, KHSRP,
ETS2, RETREG2, TMEM132A, MIR191, ROM1, ZMIZ1-AS1, PRKCE, LINC02212, NTHL1, RN7SL549P, ARRDC1, CENPM, FGF11, ZNF367, LTC4S, LSM10, GALNS, TRAPPC2L, RRP1, ENPP7, POFUT4, MIR1250, ABHD11, FHOD1, RNU6-564P,
CD320, POLR1E, PLPPR2, IPO13, ZMIZ1, KCNK6, FOXD1, HDAC10, PLCB3, CYP27B1, MIR5093, MIR4691, LINC02129, BICDL3P, EPN1, TSC22D2, SNORA6, MIR6750, PISD, RNF166, CTU2, STX1A, H2BC8, NARF-AS1, MRTFA,
IDUA, MTFMT, ZNF503, HIRA, GPR152, GLI1, MIR647, MIR6784, DGKQ, MIR5088, SNORA21B, CABP4, CCDC142, CD63, SCO2, RN7SL121P, SMAD3, H2AC8, IDH3B, FBXW9, RNU6-1104P, LINC02913, RPS14, PCSK4, REEP6,
MIR6730, RN7SL265P, TNFSF12-TNFSF13, C19orf33
